pi-body
Danio rerio, Gene Ontology annotations

A P granule that contains the PIWIL2-TDRD1 module, a set of proteins that act in the primary piRNA pathway. The pi-body corresponds to the cementing material between mitochondria found in gonocytes.

Identifier: GO:0071546
Synonyms: intermitochondrial cement
Parent terms: is a P granule
Aspect: cellular component
Evidence codes: ISS sequence or structural similarity

Genes annotated directly (3):
- piwil2 (piwi-like RNA-mediated gene silencing 2): located in, ISS
- tdrd5 (tudor domain containing 5): located in, ISS
- tdrd1 (tudor domain containing 1): located in, ISS
